ABalaaaarra
Caenorhabditis elegans, Alliance of Genome Resources curated wild-type expression

embryonic cell

Identifier: WBbt:0006224
Parent terms: is a apoptotic cell; is a embryonic cell

Genes expressed here (2):
- elt-6 (Transcription factor elt-6): (Nematoda Life Stage, in situ reporter) PMID:11532911
- egl-18 (Putative transcription factor egl-18): (Nematoda Life Stage, in situ reporter) PMID:11532911
